Phenotype: small hair follicles
Species: Rattus norvegicus
Database: Rat Genome Database, Mammalian Phenotype annotations
Description: reduced size of the invagination of the epidermis from which the hair shaft develops
Identifier: MP:0000380
Parent terms: is a abnormal hair follicle morphology

Genes whose perturbation gives this phenotype (1):
- Edaradd (EDAR associated via death domain): PMID:15829729
